Gene set: Lipoprotein-associated phospholipase A2 activity and mass
Species: Homo sapiens
Database: Harmonizome dataset GWAS Catalog SNP-Phenotype Associations
Link: https://www.ebi.ac.uk/gwas/search?query=Lipoprotein-associated phospholipase A2 activity and mass
Set type: phenotype
Association: gene-phenotype associations by manual GWAS curation
Measurement: genetic association by data aggregation from genome-wide association and other genetic association studies

Genes (11):
APOC1, PLA2G7, CELSR2, PSRC1, SCARB1, MS4A4E, LDLR, ZPR1, VMP1, APOB, GCKR
